Organism: Homo sapiens
Source: Enrichr library Rummagene signatures
Set type: gene sets mined from supplementary tables of open-access papers
Resource: https://rummagene.com/

Labelled down (19):
- ACAT2 (acetyl-CoA acetyltransferase 2)
- ANKRD52 (ankyrin repeat domain 52)
- ARPIN (actin related protein 2/3 complex inhibitor)
- BAZ1B (bromodomain adjacent to zinc finger domain 1B)
- CAVIN3 (caveolae associated protein 3)
- CCNB2 (cyclin B2)
- CHDH (choline dehydrogenase)
- CLOCK (clock circadian regulator)
- FN1 (fibronectin 1)
- HMGCR (3-hydroxy-3-methylglutaryl-CoA reductase)
- KRT18 (keratin 18)
- LSS (lanosterol synthase)
- MDM2 (MDM2 proto-oncogene)
- PCYT2 (phosphate cytidylyltransferase 2, ethanolamine)
- PLK1 (polo like kinase 1)
- SACK1G (scaffolding CK1 anchoring protein G)
- SMTN (smoothelin)
- SPINDOC (spindlin interactor and repressor of chromatin binding)
- TYMS (thymidylate synthetase)

Gene set: PMC8863481-3758697.f1.docx-3-DOWN 6
Study: PMC8863481
